Organism: Homo sapiens
Source: miEAA, miRWalk GO mature

microRNAs (248):
hsa-let-7a-5p, hsa-let-7b-5p, hsa-let-7c-5p, hsa-let-7d, hsa-let-7d-5p, hsa-let-7e-5p, hsa-let-7f-1-3p, hsa-let-7f-5p, hsa-let-7i, hsa-let-7i-5p, hsa-miR-1-3p, hsa-miR-100-5p, hsa-miR-101-3p, hsa-miR-103a-3p, hsa-miR-105-5p, hsa-miR-106a-5p, hsa-miR-106b-5p, hsa-miR-107, hsa-miR-10a-5p, hsa-miR-10b-5p, hsa-miR-1180-3p, hsa-miR-122-5p, hsa-miR-1226-3p, hsa-miR-1227-3p, hsa-miR-1228-3p,
hsa-miR-1229-3p, hsa-miR-124-3p, hsa-miR-1256, hsa-miR-125a-5p, hsa-miR-125b-5p, hsa-miR-126-3p, hsa-miR-1260b, hsa-miR-1271-5p, hsa-miR-128-3p, hsa-miR-129-5p, hsa-miR-1296-5p, hsa-miR-1301-3p, hsa-miR-1303, hsa-miR-130a-3p, hsa-miR-130b-3p, hsa-miR-130b-5p, hsa-miR-132-3p, hsa-miR-133b, hsa-miR-134-5p, hsa-miR-135b-5p, hsa-miR-138-5p, hsa-miR-139-5p, hsa-miR-140-3p, hsa-miR-140-5p, hsa-miR-141-3p,
hsa-miR-142-3p, hsa-miR-145-5p, hsa-miR-146a-5p, hsa-miR-146b-5p, hsa-miR-148a-3p, hsa-miR-148b-3p, hsa-miR-149-5p, hsa-miR-150-5p, hsa-miR-151a-3p, hsa-miR-151a-5p, hsa-miR-152-3p, hsa-miR-155-5p, hsa-miR-15a-5p, hsa-miR-15b-3p, hsa-miR-15b-5p, hsa-miR-16-1-3p, hsa-miR-16-5p, hsa-miR-17-3p, hsa-miR-17-5p, hsa-miR-181a-5p, hsa-miR-181b-5p, hsa-miR-181c-5p, hsa-miR-182-5p, hsa-miR-183-5p, hsa-miR-185-5p,
hsa-mir-186, hsa-miR-186-5p, hsa-miR-188-5p, hsa-miR-18a-3p, hsa-miR-18a-5p, hsa-miR-18b-5p, hsa-miR-191-5p, hsa-miR-1914-5p, hsa-miR-192-5p, hsa-miR-193b-3p, hsa-miR-194-5p, hsa-miR-195-5p, hsa-miR-196a-5p, hsa-miR-196b-5p, hsa-miR-197-3p, hsa-miR-198, hsa-miR-199a-3p, hsa-miR-199a-5p, hsa-miR-199b-5p, hsa-miR-19a-3p, hsa-miR-19b-1-5p, hsa-miR-19b-3p, hsa-miR-200a-3p, hsa-miR-200b-3p, hsa-miR-200c-3p,
hsa-miR-203a-3p, hsa-miR-204-5p, hsa-miR-205-5p, hsa-miR-206, hsa-miR-20a-5p, hsa-miR-20b-5p, hsa-miR-21-5p, hsa-miR-210-3p, hsa-miR-212-3p, hsa-miR-214-3p, hsa-miR-215-5p, hsa-miR-216a-5p, hsa-miR-217-5p, hsa-miR-218-5p, hsa-miR-219a-5p, hsa-miR-22-3p, hsa-miR-221-3p, hsa-miR-222-3p, hsa-miR-223-3p, hsa-miR-224-5p, hsa-miR-23a-3p, hsa-miR-23b-3p, hsa-miR-24-3p, hsa-miR-25-3p, hsa-miR-26a-5p,
hsa-miR-26b-3p, hsa-miR-26b-5p, hsa-miR-27a-3p, hsa-miR-27b-3p, hsa-miR-28-5p, hsa-miR-296-3p, hsa-miR-298, hsa-miR-29a-3p, hsa-miR-29b-2-5p, hsa-miR-29b-3p, hsa-miR-29c-3p, hsa-miR-302c-3p, hsa-miR-30a-3p, hsa-miR-30a-5p, hsa-miR-30b-5p, hsa-miR-30c-2-3p, hsa-miR-30c-5p, hsa-miR-30d-5p, hsa-miR-30e-3p, hsa-mir-31, hsa-miR-31-5p, hsa-miR-3198, hsa-miR-32-5p, hsa-miR-320a-3p, hsa-miR-320b,
hsa-miR-320c, hsa-miR-324-3p, hsa-miR-324-5p, hsa-miR-326, hsa-mir-328, hsa-miR-328-3p, hsa-miR-330-3p, hsa-miR-330-5p, hsa-miR-331-3p, hsa-miR-335-5p, hsa-miR-338-5p, hsa-miR-339-5p, hsa-miR-33a-5p, hsa-miR-33b-5p, hsa-miR-340-5p, hsa-miR-342-3p, hsa-miR-342-5p, hsa-miR-345-5p, hsa-miR-346, hsa-miR-34a-5p, hsa-miR-34b-3p, hsa-miR-34b-5p, hsa-miR-34c-5p, hsa-miR-361-5p, hsa-miR-3620-3p,
hsa-miR-363-3p, hsa-miR-365a-3p, hsa-miR-3691-5p, hsa-miR-373-3p, hsa-miR-374b-5p, hsa-miR-375-3p, hsa-miR-376a-3p, hsa-miR-376c-3p, hsa-miR-378a-3p, hsa-miR-383-5p, hsa-miR-384, hsa-miR-3943, hsa-miR-421, hsa-miR-423-3p, hsa-miR-423-5p, hsa-miR-424-5p, hsa-miR-425-5p, hsa-miR-429, hsa-miR-449a, hsa-miR-449b-5p, hsa-miR-455-3p, hsa-miR-484, hsa-miR-485-3p, hsa-miR-486-5p, hsa-miR-497-5p,
hsa-miR-500a-3p, hsa-miR-500a-5p, hsa-miR-504-5p, hsa-miR-505-3p, hsa-miR-509-3p, hsa-miR-520b-3p, hsa-mir-520c, hsa-miR-520c-3p, hsa-miR-520e-3p, hsa-miR-524-5p, hsa-miR-532-3p, hsa-miR-545-3p, hsa-miR-548b-3p, hsa-miR-562, hsa-miR-590-3p, hsa-miR-608, hsa-miR-615-3p, hsa-miR-616-5p, hsa-miR-617, hsa-miR-624-5p, hsa-miR-625-5p, hsa-miR-652-3p, hsa-miR-657, hsa-miR-671-5p, hsa-miR-7-5p,
hsa-miR-708-3p, hsa-miR-708-5p, hsa-miR-744-3p, hsa-miR-744-5p, hsa-miR-758-3p, hsa-miR-765, hsa-miR-766-3p, hsa-miR-769-3p, hsa-miR-769-5p, hsa-miR-802, hsa-miR-877-3p, hsa-miR-877-5p, hsa-miR-9-5p, hsa-miR-92a-1-5p, hsa-miR-92a-3p, hsa-miR-92b-3p, hsa-miR-93-3p, hsa-miR-93-5p, hsa-miR-935, hsa-miR-940, hsa-miR-96-5p, hsa-miR-98-5p, hsa-miR-99a-5p

microRNA set: GO0005887 integral to plasma membrane
